Organism: Homo sapiens
Source: Alliance of Genome Resources disease annotations
Evidence codes: IAGP association of genotype and phenotype

Associated genes (1):
- TSGA10 (testis specific 10): implicated, IAGP

Disease: spermatogenic failure 26
A spermatogenic failure due to acephalic spermatozoa that is characterized by acephalic spermatozoa due to breakage at the midpiece of the sperm that has material basis in homozygous or compound heterozygous mutation in the TSGA10 gene on chromosome 2q11.2.
Identifier: DOID:0111924
Synonyms: SPGF26; TSGA10-RELATED CONDITION
Parent terms: is a autosomal recessive disease; is a male infertility due to acephalic spermatozoa
